costal nerve
Drosophila melanogaster, Alliance of Genome Resources curated wild-type expression

Nerve that travels through the medial costal vein of the proximal anterior wing margin (Palka et al., 1979), it remains distinct from the combined L1-L3 nerve until both nerves leave the wing via the anterior dorsal mesothoracic nerve (Murray et al., 1984). It is composed of axons collected from the marginal sensilla of the distal, medial and proximal costa, as well as the tegula (Palka et al., 1979).

Identifier: FBbt:00100123
Parent terms: is a wing nerve; part of costal vein

Genes expressed here (1):
- dpr1 (defective proboscis extension response 1): (adult stage, in situ reporter) PMID:22425156
